# abnormality of placental membranes

Organism: Homo sapiens
Source: Harmonizome dataset HPO Gene-Disease Associations
Set type: phenotype
Association: gene-phenotype associations by mapping disease genes to disease phenotypes
Measurement: association by data aggregation

Genes (9):
- CHRNA1 (cholinergic receptor nicotinic alpha 1 subunit)
- POMP (proteasome maturation protein)
- CHRND (cholinergic receptor nicotinic delta subunit)
- FERMT1 (FERM domain containing kindlin 1)
- RAPSN (receptor associated protein of the synapse)
- NSDHL (NAD(P) dependent 3-beta-hydroxysteroid dehydrogenase NSDHL)
- CHRNG (cholinergic receptor nicotinic gamma subunit)
- GLE1 (GLE1 RNA export mediator)
- GJB2 (gap junction protein beta 2)

Link: http://compbio.charite.de/hpoweb/showterm?id=HP:0011409
